# hsa-let-7f-5p

Organism: Homo sapiens
Source: Enrichr library Enrichr Users Contributed Lists 2020
Set type: gene lists contributed by users
Resource: https://maayanlab.cloud/Enrichr

Genes (60):
- LGR4 (leucine rich repeat containing G protein-coupled receptor 4)
- PXT1 (peroxisomal testis enriched protein 1)
- PAK1 (p21 (RAC1) activated kinase 1)
- LRRC8B (leucine rich repeat containing 8 VRAC subunit B)
- TIMM17B (translocase of inner mitochondrial membrane 17B)
- CADM2 (cell adhesion molecule 2)
- NRAS (NRAS proto-oncogene, GTPase)
- TIA1 (TIA1 cytotoxic granule associated RNA binding protein)
- ZBTB37 (zinc finger and BTB domain containing 37)
- RNF217 (ring finger protein 217)
- MLXIP (MLX interacting protein)
- ZNF652 (zinc finger protein 652)
- FAM135A (family with sequence similarity 135 member A)
- TRIM67 (tripartite motif containing 67)
- SPRYD4 (SPRY domain containing 4)
- ST8SIA1 (ST8 alpha-N-acetyl-neuraminide alpha-2,8-sialyltransferase 1)
- COL24A1 (collagen type XXIV alpha 1 chain)
- KLK10 (kallikrein related peptidase 10)
- KLHL23 (kelch like family member 23)
- SCYL3 (SCY1 like pseudokinase 3)
- HOOK1 (hook microtubule tethering protein 1)
- SLC5A6 (solute carrier family 5 member 6)
- SNX16 (sorting nexin 16)
- PDGFB (platelet derived growth factor subunit B)
- MIB1 (MIB E3 ubiquitin protein ligase 1)
- SMARCAD1 (SNF2 related chromatin remodeling ATPase with DExD box 1)
- ZBTB5 (zinc finger and BTB domain containing 5)
- BLOC1S6 (biogenesis of lysosomal organelles complex 1 subunit 6)
- ATXN1L (ataxin 1 like)
- RIOK3 (RIO kinase 3)
- IQCB1 (IQ motif containing B1)
- CACNG4 (calcium voltage-gated channel auxiliary subunit gamma 4)
- COIL (coilin)
- PPP1R12B (protein phosphatase 1 regulatory subunit 12B)
- CHUK (component of inhibitor of nuclear factor kappa B kinase complex)
- TMEM255A (transmembrane protein 255A)
- GPR157 (G protein-coupled receptor 157)
- GALC (galactosylceramidase)
- PITPNM3 (PITPNM family member 3)
- NME6 (NME/NM23 nucleoside diphosphate kinase 6)
- RAB11FIP4 (RAB11 family interacting protein 4)
- NHLRC3 (NHL repeat containing 3)
- MAP3K2 (mitogen-activated protein kinase kinase kinase 2)
- RBFOX1 (RNA binding fox-1 homolog 1)
- TMED5 (transmembrane p24 trafficking protein 5)
- HOXA1 (homeobox A1)
- GREB1 (growth regulating estrogen receptor binding 1)
- NOVA1 (NOVA alternative splicing regulator 1)
- DNAJA2 (DnaJ heat shock protein family (Hsp40) member A2)
- MAP3K9 (mitogen-activated protein kinase kinase kinase 9)
- BZW1 (basic leucine zipper and W2 domains 1)
- KCTD16 (potassium channel tetramerization domain containing 16)
- LRRC10B (leucine rich repeat containing 10B)
- FNDC3A (fibronectin type III domain containing 3A)
- SDK1 (sidekick cell adhesion molecule 1)
- ELOVL4 (ELOVL fatty acid elongase 4)
- TRIM41 (tripartite motif containing 41)
- TTC39C (tetratricopeptide repeat domain 39C)
- NAPEPLD (N-acyl phosphatidylethanolamine phospholipase D)
- RFX6 (regulatory factor X6)
